MP:0002917 decreased synaptic depression
Mus musculus, Enrichr library MGI Mammalian Phenotype 2017

Set type: genes associated with a phenotype

Genes (11):
- Cnr1 (cannabinoid receptor 1)
- Prkacb (protein kinase, cAMP dependent, catalytic, beta)
- Adora1 (adenosine A1 receptor)
- Syn2 (synapsin II)
- Shank3 (SH3 and multiple ankyrin repeat domains 3)
- Pde4b (phosphodiesterase 4B, cAMP specific)
- Pacsin1 (protein kinase C and casein kinase substrate in neurons 1)
- Unc13a (unc-13 homolog A)
- Stx1a (syntaxin 1A (brain))
- Trpv1 (transient receptor potential cation channel, subfamily V, member 1)
- Pcdh17 (protocadherin 17)
